Echinosorex gymnura: curated Gene Ontology annotations
Source: UniProt-GOA
Evidence codes: ISS sequence or structural similarity

mitochondrial inner membrane (cellular component, GO:0005743)
- MT-CYB (Cytochrome b): located in, ISS
- MT-ND4L (NADH-ubiquinone oxidoreductase chain 4L): located in, ISS

respiratory chain complex I (cellular component, GO:0045271)
- MT-ND4L: part of, ISS

NADH dehydrogenase (ubiquinone) activity (molecular function, GO:0008137)
- MT-ND4L: enables, ISS
